Cholesterol biosynthesis
Homo sapiens, miEAA, miRPathDB Reactome mature

microRNAs (2):
- hsa-miR-335-5p
- hsa-miR-7156-3p
